# aryl-alcohol dehydrogenase (NADP+) activity

Organism: Rattus norvegicus
Source: Gene Ontology annotations
Aspect: molecular function
Evidence codes: IEA electronic annotation

Catalysis of the reaction: an aromatic alcohol + NADP+ = an aromatic aldehyde + NADPH.

Genes annotated directly (2):
- Akr1b1 (aldo-keto reductase family 1 member B1): enables, IEA
- Akr1a1 (aldo-keto reductase family 1 member A1): enables, IEA

Identifier: GO:0047681
Parent terms: is a oxidoreductase activity, acting on the CH-OH group of donors, NAD or NADP as acceptor
